# 15843827-TableS12

Organism: Homo sapiens
Source: Harmonizome dataset GeneSigDB Published Gene Signatures
Set type: PubMedID
Association: gene-PubMedID associations by PubMedID of publication reporting gene signature
Measurement: association by data aggregation

Genes (19):
ACAT2, ANKRD27, BID, CDCA7, FBH1, GALC, HENMT1, HPS4, KLRK1, MTPN, PBX3, PCBD1, RAB2A, SAP30, TAF1B, TCEA1, TP53INP1, VAMP1, VAT1L

Study: PMID:15843827
Link: http://genesigdb.org/genesigdb/signaturedetail.jsp?signatureId=15843827-TableS12
